retinal macular dystrophy 4
Danio rerio, Alliance of Genome Resources disease annotations

A retinal macular dystrophy characterized by late-onset macular degeneration, with multiple drusen-like deposits, macular geographic atrophy, and choroidal neovascularization that has material basis in heterozygous mutation in the CLEC3B gene on chromosome 3p21.

Identifier: DOID:0070441
Synonyms: MCDR4
Parent terms: is a retinal macular dystrophy
Evidence codes: IEA electronic annotation

Associated genes (2):
- clec3ba (C-type lectin domain family 3, member Ba): implicated via orthology, IEA based on CLEC3B (Hsa)
- clec3bb (C-type lectin domain family 3, member Bb): implicated via orthology, IEA based on CLEC3B (Hsa)
